Organism: Homo sapiens
Source: ChIP-Atlas target genes
Method: ChIP-seq peaks within 5 kb of the transcription start site, averaged over public experiments; at most 1,000 genes are listed

Genes ranked by mean peak score (1000):
EGFLAM, LRP2, SLC39A14, BAIAP2L2, PAXBP1, CRYBB2, TTYH1, TINAGL1, MYBPC3, CCR7, LRCOL1, MICAL2, CDKN1C, CPNE5, REN, CR1, ARHGAP23, LAT2, C7, ASIP, BCAR3, GDF6, TMCC2, SOST, POLN,
HAUS3, NPNT, DMBX1, LRRC14B, SEMA7A, DPF1, KLC3, BEST1, MRGPRG, ISLR2, CNTFR, CACNA1S, ASCL5, NEURL3, NSG2, SPATA31F3, PLEKHA6, ZMYM3, CTSK, CLEC12B, FYB1, CYP17A1, KRTAP9-6, SLC45A1, TAFA3,
PPM1J, DLX3, CCND3, PICK1, DACT3, CCDC33, NPFF, P2RX2, KCNIP4, STUM, LOC105370980, UBL4B, TMEM275, NQO2, ANKRD46, P2RX1, ASIC1, RANBP3L, DUSP13B, CCDC200, COL6A1, TMEM151B, NFKBIE, CST9, SOCS7,
LTF, ELF5, ICE1, GPR84, VWA5B2, RAMP3, GSTT2B, GSTT2, DDT, TNRC6A, CD24, SEC14L1, PRDM7, IL17B, PRPH2, NR2F1, ELAPOR1, CFAP276, AQP2, SNX16, UPK2, NDUFB7, SPI1, LAMTOR5, CCR4,
FGF1, SLITRK3, CLDN11, ATP5MC2, FFAR1, CTRL, CLEC4E, CAMTA1, HAPLN2, KCNA2, AHCY, CELA1, MYBPH, SDC3, SLC35E4, RAPGEF2, GALNT15, SCGB1C2, GNAI2, SLC4A9, RBFOX3, PDE4C, PTP4A3, NHERF2, C10orf120,
PEAR1, AK1, NANOS3, LRRC73, GPRC5B, LINGO1, SEC16A, CEBPE, POU2F3, GTPBP6, TCP11, RGS3, TMEM250, TNNI2, SEC14L5, KCNJ9, CCDC124, CRYBA1, ELAVL2, GFAP, LY6G5C, FES, CIBAR2, POFUT2, TTC24,
CHI3L2, KASH5, PIWIL3, DUOXA2, DUOXA1, DUOX2, TARS1, P3H3, GPR162, CEBPB, NAPSA, AMZ1, CDH15, SOX5, SMIM24, INSL6, CSAD, ACE, MCHR1, NGB, PAX2, MYO1F, FGF13, IP6K3, POLR2J2,
HOXB13, SLC6A19, SOCS1, OLFM1, GRM4, SMIM41, SLC27A1, GNAT1, ZNF385A, SERHL2, MRGPRX4, SCGB1C1, SLC4A8, CELSR1, SLC25A18, TMEM132B, CTAG1B, CTAG1A, CALCB, NFASC, ABR, GSDMA, KRT28, CD8A, CIMAP2,
CACNG3, CRH, ZBTB39, MOV10L1, BPI, GPR37L1, BAIAP2, KRTDAP, SLC9A7, SLFN12L, MECOM, CXCR6, STH, GRPEL1, UBE2Q1, IL26, TFAP2E, CCDC125, MYOZ1, KCNA7, LTBP2, FAM90A1, BHLHE23, NPM3, FGF8,
CD300LG, STX6, CAPN7, IRGM, CDC20B, AGO2, REG4, PDE1C, BEST4, AKAP12, EPHB3, ENTREP3, SNX22, GBA1, ANKRD63, GLDN, TRIM50, FKBP6, ARHGAP27, LOC101059915, PIR, BMX, PPP1R1B, HOXC6, TMEM100,
ARHGAP30, HECTD4, FAM236B, FAM236A, FAM43A, PSD, FBXL15, OR2V2, SPDYE14, SPDYE10, PDIA6, TMEM82, NFILZ, NR5A1, TPRG1L, NRBP2, MATCAP1, EXOC3L1, CCL1, SNAI1, ARL5C, GCM1, HSD11B2, C1S, CLUL1,
S100A2, OR4S1, MAP2K3, PCDH1, DPYSL5, TRIM46, NAV3, MAMDC2, KRTCAP2, ATP2B3, ARMC12, ADGRB1, GPR142, RAC3, MAPKAPK3, CISH, AMBP, TRARG1, CERS2, ANXA9, FCRL6, FGF18, TEX53, AZIN2, BLOC1S4,
C13orf42, FNDC5, DHX8, RORC, RAET1G, C2CD4D, TLR6, TUBGCP2, SFTPA2, NCF4, S1PR1, CD96, TOMM40L, APOA2, IFI44L, MUC12, CHRNA3, TMIE, FAM174C, ACTL9, LGALS7, LYZL6, IFFO1, GGT7, ACSS2,
CCIN, RXFP3, BSND, TYR, IL20, OSBP2, DALRD3, ASB16, ZNF699, CNP, CHRNB3, GGT5, NTMT1, C9orf50, IL3, PDZD9, SLC5A5, TSPAN32, C11orf21, CCDC83, EPB42, SAXO1, PEX5, C20orf203, MTRNR2L2,
MSH3, DHFR, ELMOD1, COL14A1, SYT7, AICDA, SEMA5B, ELN, TEX9, RFX7, TSPAN9, VAV2, CCDC144A, SLC35F3, RASD2, AHRR, RPL18A, NUAK2, MEI1, SPATA20, CABP1, CELA3A, POMGNT1, PIANP, TMEM106C,
PRR5, HOXC8, PPY, TAMALIN, CELA3B, ROPN1B, OMA1, DAB1, FILIP1L, CMSS1, SPATS1, OSGIN1, HOXC5, CCDC182, DNAJB5, SGCA, SFTPA1, PLA2G7, CD9, SPTB, PNPLA7, TCF4, ZNF511, SLC25A48, MXD3,
B4GALNT1, ASGR1, NFAM1, CASQ2, ZBTB20, OLFML3, TRAF5, FYB2, KCNK17, S100A9, MYRF, SCUBE1, ANKRD62, OLFML2A, NR6A1, IGLL5, PRSS54, ARRDC2, SHC4, SHF, NME4, GJA3, CDKL4, ERN1, RUFY4,
TRIM40, CCL13, CNNM2, SH3BP1, PPARD, TAS2R38, CHRDL2, CCDC85A, PDLIM7, PCDHGB7, PCDHGA10, GRIFIN, SLC14A1, GRIN2C, METRN, TBKBP1, FAIM, SLC9A2, ACTL6A, PCDHGA11, DCAF1, LPIN3, TTLL6, PARP14, RALGPS1,
ICAM1, RAMP1, FIBP, CTSW, COG1, AHSG, RRAGA, TESK2, DIP2B, TPH2, ITGB5, KRTAP5-5, PGLYRP4, HAP1, CETP, SIGLEC1, MLANA, BCAS4, PHYH, MISP3, ZNF385C, SETDB1, TMIGD3, ADORA3, ACSL6,
HSPA9, TAGAP, GBX1, GPR3, ASRGL1, BARHL2, WNT2B, TKFC, SEMA4A, DDB1, SPATA13, NR4A1, ITLN2, GAS7, RAPGEF1, COX4I2, MAFA, PLXNB3, XCL2, TRADD, FBXL8, B3GNT9, GOLGA8B, RBM28, FDXR,
THBS3, MTX1, ZAP70, PLCB2, MTFMT, MID1, KNCN, ARHGAP22, H4C8, B9D1, APEH, AHCYL1, TRPM5, LIMS2, GPR17, LRFN3, TNXB, RIMS3, EIF3C, PTPRE, PAK4, KCNE1, STRIP1, PRR5-ARHGAP8, ZNF319,
USB1, PLA2G1B, ZNF843, CD200, FANCE, SLC7A8, RNF212B, PGBDF, HAPLN1, ABCA3, SAXO4, BCL9, ABCC3, TBPL2, GGTLC3, UNC119B, CREB3L3, MYORG, EIF3F, SPMIP6, ZNF771, SIGLEC10, IGFBP4, TMX4, CD163L1,
UGT1A5, TPSAB1, F5, BNIP5, RGPD8, RGPD6, RGPD5, EPB41, SH3PXD2A, LGR6, COQ8A, SNX10, WDR38, ASMTL, CYP19A1, AANAT, LYNX1-SLURP2, LYNX1, LY6D, TRABD2B, NTRK1, INSRR, DPP7, DLGAP1, LMOD3,
MEGF8, ACOT7, UNC5B, PSG3, ALAD, RSPH6A, NOTUM, SOX4, SLC22A11, NKAIN4, ANGPT4, KDELR1, GRIN2D, TMEM102, FGF11, LOXHD1, CD79A, UBE2V1, PDLIM2, LOC400499, DDN, HPX, ZSCAN21, GABRA4, SRARP,
PARP10, IRF2BP1, CATSPERG, CXCL12, PDGFB, NKD2, IFT38, C16orf90, IFNA14, RBM4B, PVRIG, CDX1, CFAP46, PLXDC1, CELF2, RAMP2, PHOSPHO1, CA14, FEV, RFESD, NES, VWA7, CREB5, CACNG7, SLC16A11,
KCNC1, MYO1G, FEM1A, RASGRP1, DLK2, PTPRT, DEGS2, MAL, NPTN, GIMAP8, C17orf78, WDR18, SOAT2, IGFBP6, COMTD1, SLC39A8, SAA2-SAA4, SAA2, MESP1, COL9A2, CMTM3, NFE2, FUT7, EIF5AL1, PCDH12,
GDPD3, CDH22, FAM177B, UNC119, LYSMD4, HSD3B7, CPED1, CASKIN1, DUSP23, DHRS9, NPR1, VARS2, OR51D1, NPBWR1, PLGRKT, ESYT1, EML2, UNG, STK31, SMPD3, ALKBH2, NHERF1, KAT5, SCRN2, HOXA13,
TNFRSF21, CHRNE, C17orf107, NUDT4B, NLRP1, TEDDM1, TCAF2, RIPPLY3, GLUL, PAIP2B, LOC107986453, SLC14A2, ZNF491, COL1A2, ALDH1A2, C5orf47, CXXC4, TMLHE, SPRY3, S100A7, RAPH1, UBXN11, CD52, TPM3, FOXC2,
EFHD1, PRND, ZSCAN20, ZNF536, UNC5A, RHBDF2, HSD17B14, HAO2, TMEM31, SEPTIN3, LDB2, GSTA4, COL26A1, CARD8, APRT, PDGFRA, CRB2, IL4, ALK, HES3, HTRA3, SNRPE, DNASE1, CPLX2, TP73,
ACTA1, MRO, GUCY2F, FICD, POMC, KCNJ11, TEKT4, ARL4D, CBLN4, HLA-DPA1, NNMT, FOXD2, BTBD17, NDP, ADGRL1, INKA1, CNEP1R1, CDHR4, TIGIT, SHOX2, RSRC1, LINC02907, DEFB121, LRRC71, IQSEC2,
CPNE8, MYO7A, PRICKLE4, FRS3, DDX23, INTS5, CIPC, CAVIN3, CABP7, OR2H2, EPHB1, FOXS1, DMAP1, YBX2, TDRD7, TUBB4B, CALCA, APOBEC4, KREMEN2, DOK7, CREG1, NPR2, LOC730098, GADD45G, CCL27,
ZNHIT3, USH1G, OTOP2, CREM, PIWIL1, PKD1L1, NPAS1, RGS4, BAIAP3, SELL, LPCAT4, EFNA5, UBR3, METTL5, YARS2, TLCD3B, MYL12A, RASD1, ELOVL3, YJEFN3, TTC39A, RGMA, HOXA9, HOXA7, CDH12,
LRRC45, CENPX, CASQ1, POLR2J, TAF15, NPAS4, ZFAT, INHBE, NKX3-2, DNALI1, CD248, TMEM161A, RABAC1, HGFAC, SLC26A5, PITPNC1, KCNH1, ZNF354A, HEMK1, C3orf18, TMEM95, KCTD11, CHRNA9, AIPL1, STYK1,
GSS, CPLX1, ADRA2B, SPECC1L, ZNF687, KCNMA1, POLR2J3, HIP1, RNF215, COXFA4L2, TRAPPC2L, SIGLECL1, INHBB, GALNS, FATE1, LRIG1, TMC7, B3GAT2, FIMP1, CYP26B1, COL1A1, ITGB1, OR2L13, OR2AJ1, ST18,
SOCS3, RCC1L, FIBCD1, DNAH2, SEMA3G, USP39, C2orf68, POU2F2, GLYATL1, STK17A, SCIMP, CLDN1, ADAMTS16, SPOCD1, NUDT17, IGF1, DNMT3B, ADRA2A, UROD, MLF2, HECTD3, DZIP1L, MYH14, EXT2, MTERF1,
DLX5, KCNB1, TAF7L, NKIRAS2, SEMA6B, TP53I3, KLRD1, ACOX2, PRKAB2, PABPC5, CIMAP1A, CHD1L, FRMD3, FAM50B, DENND2B, CDH10, ALOX15B, SPIC, BASP1, HOXB8, CD80, CHRNB4, BCL2L11, PLA2G2A, ADAMTSL2,
RPEL1, ZC3H8, PRPF18, TIMCC, PMVK, CLPB, SMCO3, BRINP3, SYN3, SEMA5A, MDGA1, PTK6, ENTREP2, C8B, RMC1, SARDH, PRAM1, NCEH1, IGSF8, ZNF462, FITM2, SLC13A3, CCR1, SMTN, KIAA0319,
CDC73, CMTM5, SHH, IGSF5, DNPEP, SLC36A1, BTNL10P, CFAP410, NKAIN2, KRT82, KLHDC8B, INHBA, CCDC71, SCARF1, RILP, KIF26B, MOK, SYT2, PRAC2, PRAC1, HAX1, DPEP2, WNT3A, PHLDA2, NOP2,
GABRA2, PAFAH2, CCND2, GLOD5, EBF4, ZNF561, RBPJL, PSG8, MATN4, ANO3, KISS1R, ARID3A, SYNM, PDE4A, NTN5, SMCO1, S100A6, NOS2, NOB1, SH2D6, ZNF17, SELENOM, CDH23, UQCR10, GALK1,
RAB5IF, AP3S2, TAC1, MRPL39, LCK, TBC1D8, TMA7, CCDC51, SPRYD4, CCDC149, COXFA4L3, QRFPR, STC2, SLC22A8, MATN1, BTBD2, SGPL1, PDK2, MAN1C1, LGALS12, CEACAM8, ANKRD36B, KCTD14, KAT2A, JUNB

Factor: CDCA5 (cell division cycle associated 5)
